GO term: establishment of planar polarity involved in nephron morphogenesis
Species: Mus musculus
Database: Gene Ontology annotations
Description: Coordinated organization of groups of cells in the plane of an epithelium that contributes to the shaping of a nephron.
Identifier: GO:0072046
Parent terms: is a establishment of planar polarity; part of nephron morphogenesis
Aspect: biological process
Evidence codes: IMP mutant phenotype

Genes annotated directly (2):
- Erbb4 (erb-b2 receptor tyrosine kinase 4): acts upstream of or within, IMP (occurs in kidney epithelial cell) PMID:22076439
- Wnt9b (WNT family member 9B): acts upstream of or within, IMP PMID:19543268
